Organism: Homo sapiens
Source: DisGeNET, all sources
Class: Anatomical Abnormality

Score 0.1 to 0.3 (22):
ARSL, BRAF, CDH11, CHN1, FANCB, LRP5, NF2, NT5E, MAP2K1, PTPN11, RMRP, SMARCB1, TCOF1, WFS1, ZIC3, TRIP11, POLR1C, HIBCH, POLR1D, ANKH, COLEC11, EHMT1

Score below 0.1, mostly text-mined (2):
- LBP (lipopolysaccharide binding protein)
- SNRPN (small nuclear ribonucleoprotein polypeptide N)

Disease: Abnormality of the vertebral column
UMLS: C4021789
